Organism: Homo sapiens
Source: Enrichr library Rare Diseases AutoRIF Gene Lists
Set type: genes associated with a disease
Resource: https://amp.pharm.mssm.edu/geneshot/

Genes (107):
NCOA2 FUS ALK STRAP UBC HMGA2 CHRNG CD99 CTNNB1 CCNB1 HMOX1 MAML3 BCOR BCR BIRC5 SHH IGF2 FLT1 POR MKI67 MYOG EGF CDKN1A NGF MTOR
NCOA1 CCND2 SMO FGFR4 PIK3CA SRMS EGR1 DMD MCL1 CDKN1B FLI1 MYCN STS WT1 CCND1 IGF1R MYOD1 NF1 EZH2 MDM2 CXCL11 CDKN2B RB1 MSC NODAL
CDK4 BAD BRAF TOP2A CXCR4 TP53 REN OSCAR ILK KY CXCL12 DDIT3 BAX EGFR PAX7 MYC MYF6 BCL2L1 KIT PLK1 EFS CDK2 FOXF1 SSX1 RAC1
PDGFRB PAX5 EWSR1 VEGFA NRAS HEY1 MAL SS18 PDGFRA CDKN2A KRAS CASP3 CD34 FGFR1 PTCH1 GLI1 PAX3 HGF ERG ERBB2 MYF5 IGFBP2 PDGFB SRC FOXO4
EPHB4 TFAP2B POLI TNF AKT1 CD4 GAN

Set: Rhabdomyosarcoma alveolar
